# regulation of interferon-gamma biosynthetic process

Organism: Homo sapiens
Source: Harmonizome dataset GO Biological Process Annotations 2015
Set type: biological process

Any process that modulates the frequency, rate or extent of the chemical reactions and pathways resulting in the formation of interferon-gamma. (Gene Ontology, GO_0045072)

Genes (16):
CD276, CEBPG, EBI3, FOXP3, IL12B, IL21, IL27, INHA, INHBA, LILRB1, TLR3, TLR7, TLR8, TLR9, TNFRSF13C, ZFPM1

Link: http://amigo.geneontology.org/amigo/term/GO:0045072
